Organism: Homo sapiens
Source: Harmonizome dataset GO Biological Process Annotations 2023
Set type: biological process
Association: gene-biological process associations from curated gene annotations
Measurement: association by literature curation

Genes (20):
ABCD1, GSTA1, FADS1, ELOVL3, CYP4A22, ELOVL5, GSTP1, RAPSN, GSTM2, ALOX15, ELOVL1, ALOX12, ALOX5, CYP4A11, ALOXE3, PNPLA8, ALOX12B, ALOX15B, ELOVL2, CYP2J2

Gene set: linoleic acid metabolic process
The chemical reactions and pathways involving linoleic acid, an unsaturated omega-6 fatty acid that has the molecular formula C18H32O2. (Gene Ontology, GO_0043651)
Link: http://amigo.geneontology.org/amigo/term/GO_0043651
